CLK4 (CDC like kinase 4)
Homo sapiens, KEA3, mentha library

Content: binding partners from mentha

Interacting proteins (20):
RNF181 KPNA1 KRTAP10-3 UBL5 SUB1 PIM2 RGMA SRRM2 MOV10 SRPK1 SRRM4 ZC3H18 KRTAP10-9 JMJD6 KRTAP10-8 KRTAP10-6 AHCYL2 KRTAP10-7 RASA4 CLASRP
